# lipopolysaccharide immune receptor activity

Organism: Danio rerio
Source: Gene Ontology annotations
Aspect: molecular function
Evidence codes: IBA biological aspect of ancestor

Combining with a lipopolysaccharide and transmitting the signal across the cell membrane to initiate an innate immune response. Lipopolysaccharides (LPS) are major components of the outer membrane of Gram-negative bacteria, making them prime targets for recognition by the immune system.

Genes annotated directly (3):
- tlr4al (toll-like receptor 4a, like): enables, IBA
- tlr4ba (toll-like receptor 4b, duplicate a): enables, IBA
- tlr4bb (toll-like receptor 4b, duplicate b): enables, IBA

Identifier: GO:0001875
Synonyms: LPS receptor activity
Parent terms: is a pattern recognition receptor activity
